Organism: Homo sapiens
Source: TransmiR v3, ChIP-seq

Level 1: binding at a predicted promoter (72):
hsa-mir-8063, hsa-mir-6810, hsa-mir-6846, hsa-mir-339, hsa-mir-6513, hsa-mir-3978, hsa-mir-1296, hsa-mir-30e, hsa-mir-320b-2, hsa-mir-652, hsa-mir-3160-1, hsa-mir-4771-2, hsa-mir-12128, hsa-mir-4442, hsa-mir-6871, hsa-mir-6724-3, hsa-mir-1257, hsa-mir-6724-1, hsa-mir-568, hsa-mir-1231, hsa-mir-6132, hsa-mir-6877, hsa-mir-6882, hsa-mir-6515, hsa-mir-629,
hsa-mir-4728, hsa-mir-1248, hsa-mir-640, hsa-mir-4257, hsa-mir-6504, hsa-mir-12136, hsa-mir-7854, hsa-mir-10401, hsa-mir-4793, hsa-mir-3942, hsa-mir-6812, hsa-mir-4420, hsa-mir-29c, hsa-mir-12122, hsa-mir-186, hsa-mir-29b-2, hsa-mir-3128, hsa-mir-639, hsa-mir-6788, hsa-mir-12118, hsa-mir-7-3, hsa-mir-4999, hsa-mir-3611, hsa-mir-4699, hsa-mir-342,
hsa-mir-30c-1, hsa-mir-6842, hsa-mir-3648-1, hsa-mir-4455, hsa-mir-6800, hsa-mir-6752, hsa-mir-1244-1, hsa-mir-659, hsa-mir-6131, hsa-mir-5191, hsa-mir-4746, hsa-mir-3200, hsa-mir-4802, hsa-mir-4496, hsa-mir-3688-2, hsa-mir-4678, hsa-mir-4658, hsa-mir-6754, hsa-mir-625, hsa-mir-1278, hsa-mir-4751, hsa-mir-32

Level 2: binding at a promoter supported by high-throughput data (97):
- hsa-let-7a-1
- hsa-let-7d
- hsa-let-7f-1
- hsa-mir-103a-2
- hsa-mir-106b
- hsa-mir-1178
- hsa-mir-1183
- hsa-mir-1255a
- hsa-mir-1273d
- hsa-mir-1276
- hsa-mir-128-1
- hsa-mir-1291
- hsa-mir-148b
- hsa-mir-17
- hsa-mir-181a-2
- hsa-mir-181b-2
- hsa-mir-185
- hsa-mir-18a
- hsa-mir-194-1
- hsa-mir-19a
- hsa-mir-19b-1
- hsa-mir-20a
- hsa-mir-21
- hsa-mir-215
- hsa-mir-22
- hsa-mir-2467
- hsa-mir-25
- hsa-mir-301a
- hsa-mir-3162
- hsa-mir-3163
- hsa-mir-3175
- hsa-mir-3177
- hsa-mir-3198-2
- hsa-mir-320e
- hsa-mir-34a
- hsa-mir-3654
- hsa-mir-3909
- hsa-mir-3916
- hsa-mir-3940
- hsa-mir-4312
- hsa-mir-4423
- hsa-mir-4440
- hsa-mir-4441
- hsa-mir-4470
- hsa-mir-4479
- hsa-mir-4485
- hsa-mir-4517
- hsa-mir-4525
- hsa-mir-454
- hsa-mir-4676
- hsa-mir-4690
- hsa-mir-4691
- hsa-mir-4721
- hsa-mir-4729
- hsa-mir-4745
- hsa-mir-4748
- hsa-mir-4769
- hsa-mir-4774
- hsa-mir-4796
- hsa-mir-4800
- hsa-mir-5088
- hsa-mir-5187
- hsa-mir-548bb
- hsa-mir-550a-1
- hsa-mir-5690
- hsa-mir-637
- hsa-mir-638
- hsa-mir-642a
- hsa-mir-648
- hsa-mir-658
- hsa-mir-664a
- hsa-mir-671
- hsa-mir-6721
- hsa-mir-6728
- hsa-mir-6729
- hsa-mir-6735
- hsa-mir-6737
- hsa-mir-676
- hsa-mir-6762
- hsa-mir-6791
- hsa-mir-6793
- hsa-mir-6798
- hsa-mir-6799
- hsa-mir-6801
- hsa-mir-6819
- hsa-mir-6833
- hsa-mir-6835
- hsa-mir-6839
- hsa-mir-6855
- hsa-mir-6878
- hsa-mir-7-1
- hsa-mir-7113
- hsa-mir-769
- hsa-mir-7706
- hsa-mir-8066
- hsa-mir-92a-1
- hsa-mir-93

Transcription factor: PBX2 (PBX homeobox 2)
